Set: RT112/84
Species: Homo sapiens
Database: Enrichr library DepMap CRISPR GeneDependency CellLines 2023
Set type: genes whose CRISPR knockout reduces the fitness of a cancer cell line
Resource: https://depmap.org/

Genes (283):
TBC1D28 DROSHA ZNF658 SELENOH MED19 TXNRD1 RRAGC COG7 ERCC4 PLG PTK2 HSD17B10 BRD7 SLC26A11 SLC25A5 IER3 OR4N2 PTBP1 KLF5 RTTN COX11 CEP85 MCMBP SLFNL1 PLEKHM1
VCPIP1 WDR48 LTB4R SETDB1 DPH2 GATA3 TEDC2 LAP3 PRPF39 UCHL5 ODR4 TMEM41B STX4 SLX4 SSR2 PTAR1 COG5 PIGY PRRC2A SLC19A3 RMI2 MED24 NDUFA8 RNF31 MZF1
GPR179 IPO4 TRMT10C DNAJA1 TCERG1 RIMKLB GFM1 TUBE1 FOXO3 DICER1 IPO5 AKIRIN1 GOLGA8R MRPS17 KNTC1 KRTAP10-9 TMEM165 ADAT2 HES1 MRPL23 LST1 IGSF3 HAAO BAP1 EIF4EBP1
CSH2 CDC25A PPP6C BRIP1 C1QTNF1 RAPGEFL1 STRIP1 OR2T2 NDUFS3 SLC35B2 INTS15 PPP2R2A COG4 NAF1 PPIH KMT2D TP63 H1-2 MYBL2 MARCHF5 EXT1 MRPL54 RASA4 CKAP2L EEF1E1
POLG CCDC78 PSMD10 RAB7A KCNJ9 CEP135 RRAGA WFIKKN2 PPP6R3 SPINT2 SHLD2 FANCA KIAA2013 TEDC1 CCDC6 CXCL2 RAB35 CNOT9 EXT2 HUS1 NDE1 MRPL20 TRMT6 TOX4 WDR73
CACNB3 SLC25A28 STEEP1 BCL2L2 MRPL14 FBLIM1 RBM10 WDR26 ARHGEF7 TWNK TEFM CTDNEP1 CEP43 METTL15 CAPN9 ARMCX6 RAC3 WASHC2C RFWD3 PRORP FANCD2 STAT5A MYO15A TBL1XR1 ZFC3H1
CCDC137 PSENEN ARF1 RNASEH2C MRPS30 MDM2 UBA5 SNAP29 INTS10 TRIM61 MRPL48 UFM1 EPOP CAPRIN1 MRE11 MRPS25 TYRO3 RREB1 ICE2 ATP2B4 SLC25A26 TSC22D2 OR4K1 CIT CDRT15
CNTROB TRNAU1AP GRHL2 UFL1 CYP2A13 UBE2Z KIAA1143 HOXA11 FAM50A FANCM OR2T29 TPM4 OTUB1 SLC6A6 POT1 GMNN EIF3L FGFR3 SSX1 MT1G RARS2 SAMD4B AURKAIP1 LAMTOR4 APH1A
KATNB1 KIFBP SYNCRIP ARPC2 COQ5 C1orf74 ATP23 KDM8 ARMC10 PPA2 KRTAP5-1 UBE2H KLF7 POLG2 PRKRIP1 CDK6 YPEL1 FANCI BRK1 GOLGA6B PARS2 KRAS SCG5 CCP110 ABCB10
RPRD1B MRPL16 RTRAF MRPS15 SP1 PABIR1 ENPP7 PTDSS1 LARS2 NIPBL RASGRP2 MRPL18 KIF18B GET4 NSMCE4A RC3H1 NFRKB ISYNA1 TWF1 OLA1 KIF14 NSMCE1 PIK3CA FANCF HECTD1
MBTPS2 ENO1 KRTAP19-3 DAXX MRPS35 OR1D5 MIOS TUBB4B ADAT3 UBE2S BRAT1 PDCL SPMAP1 CDIN1 PRDX2 TUBD1 FTCD OLFML3 TRIM45 PRCC POLR3D XRCC2 PTTG1 WDR86 ZNF511
FBXO7 CEPT1 FAAP100 WSB2 CARM1 KIF15 MRPL28 KRT31
